# PMC7668206-peerj-08-10075-s002.xlsx-D6 Vs D0 Down-Id

Organism: Homo sapiens
Source: Enrichr library Rummagene signatures
Set type: gene sets mined from supplementary tables of open-access papers
Resource: https://rummagene.com/

Labelled down (737):
PDE4C, NDRG2, STAT6, LHX1, TMBIM1, VASP, ADGRG5, PRSS3, FXYD5, SLC5A9, MTARC2, APOA2, TRIM54, GGT2P, ABTB2, IGSF21, CHST8, ANKRD1, CD9, HAS2, JARID2, UTF1, ADCY2, SOCS2, EPHA1,
VWDE, GPR37, ACHE, APOA1, SDC4, SEMA6A, NLRP12, YIPF2, SSC4D, APOBEC3F, ALPP, MYO3A, ITGA9, GGTLC1, ERBB2, ZBTB42, OVOL2, APOBEC3B, ARHGAP31, MYL9, TUBA4A, VANGL1, PLSCR1, ARHGEF5, APOE,
TMEM125, LAPTM4A, SERPINB6, TNNC1, SMAD7, WFDC2, NR3C1, CD34, SOCS3, NCR1, IGFBP6, ATP8B3, STC1, LTBR, RHOD, OSBP2, ANO9, FUT2, ECHDC2, EZR, EPCAM, CLCNKB, YBX2, LMCD1, EMILIN2,
FOXO1, POU5F1, RPRM, TBC1D2, CHST9, UAP1L1, GMPR, M1AP, HLA-DQB2, KRT7, IQGAP1, KCNK1, OSBPL10, RIMS4, MFAP4, CHST15, CD1D, ANXA2P2, DNAJB6, FRAS1, CCM2L, CXCL12, CLCNKA, LAMC2, UBALD1,
HHEX, F10, TRIM14, CRYBG1, ITGA3, RRBP1, COL26A1, RAB25, S100A16, LEFTY1, TARS1, SLC9A7, IRF2BPL, ESYT3, RYR2, RAB17, C3, MAF, IHH, UNC13A, CAPG, MYORG, CCDC81, ANXA11, NIBAN1,
COL23A1, CAPN12, ESRP1, ZIC5, GATA3, GCHFR, GALNT6, MIXL1, ERBB4, AMPD3, HSPA2, FZD5, IRF6, RAB3D, DYSF, PDGFA, TNFRSF11A, USP43, EPHX1, HAS3, LRRK1, S100A11, SLC16A5, OAS3, RSPO4,
POMC, ARHGEF19, SKIL, SLFN13, RARG, ITPR2, PPFIBP2, MATN2, VASH2, PRSS2, OLFML3, SLC17A9, MMP9, IDO1, PPP1R1B, HMCN2, UNC5B, ACTC1, SERHL, ADM, IGFBP3, ANO1, BMP4, TNS2, PRSS1,
MMP15, CD177, TIMP4, GUCA1A, TMEM102, FGF17, L1TD1, ECHDC3, DMKN, H4C3, EOMES, JADE2, USH1C, CTSL, LAD1, EPSTI1, GSDMD, PCDH1, B3GNT7, GRB7, PINK1, CLDN19, AP1M2, GSC, VWF,
MYO5B, LRRC8E, GGT1, MAL2, ALPK3, H4C5, EEF1A2, PDLIM1, KRT18, CNTNAP2, GASK1B, ASAP3, MEGF10, ID1, SOWAHD, HNF1B, PIM1, TRPA1, PGAM1, RHOBTB3, PPP2R2C, SYNGR3, SAMHD1, CHST4, SMAD6,
NOS1, MAP3K21, FGFR4, ANKH, H4C12, TESMIN, CCKBR, SLC43A1, GATA4, COL6A2, PAPSS2, LASP1, PHETA2, FTL, STAT5A, SHANK2, COL9A2, NANOGP1, DOCK8, CRYM, TRNP1, PRSS8, H4C1, AFAP1L1, ALPG,
NLRP2, DSCAM, TC2N, ZNF488, CAVIN1, PIM2, IGFBP4, TRIM38, GGT3P, H4C4, LLGL2, EIF4E1B, PSMB8, MYO1D, MYOF, HRH2, STEAP3, GDF3, MFGE8, PMAIP1, ADAMTS16, RASSF10, PCDH10, PLEKHA6, FOXA2,
GCNT1, COBL, APOBEC3H, H4C6, IL27RA, PDZD2, MATK, CCDC24, PGGHG, CORO2A, CARD10, SULT1A3, PLEKHG6, KDF1, TUBB2A, FOXA3, BMP2, ACOXL, S100A10, CDC50B, TENT5B, EPN3, SHFL, ABHD12B, HSD11B2,
TNC, APOC1, FLNB, FAR2, MMP25, CYP27A1, GGTLC3, PPM1H, EPS8L1, COL1A1, PMEPA1, CDC42BPG, ALPI, ARFGEF3, PPP1R14A, ZDHHC23, HLA-DRB5, ANGPTL4, GFPT2, SNCB, H4C16, THBS1, MYOZ3, APOBEC3G, RHBDF2,
PRDM14, GRM4, MCC, LAMC3, CCDC69, CAPN1, MLXIPL, GAL, ASS1, FOXD3, PDZK1, GABRA5, CARMIL1, PPP1R3B, SLC7A8, PODXL, ARRB1, MFSD6L, FOXH1, NFE2L3, H4C13, OLFM2, ANXA2, ACAA2, PACSIN3,
ABHD4, KLHDC7A, ETV5, CPXM2, LRATD2, CACNA2D1, UGP2, TMCO4, ADAMTSL4, RBPMS2, KCP, SHISA3, H4C2, ITPRID1, HEY2, TUBA1C, PLEKHG4, SERPINE2, RBM47, APOBEC3D, MINDY2, ZIC2, GGTLC2, ST14, HLA-DQB1,
PGAM4, FAM124A, FBLIM1, ALS2CL, GLB1L3, ARHGEF15, TLE2, PGM1, KCNK5, MARVELD3, CAVIN3, PIEZO1, OCIAD2, FUT1, FLRT2, HHLA1, S1PR3, KCNE3, MROH1, S100A14, KRT19, SERHL2, EHD2, ICOSLG, NR2F6,
PLPP2, HSPB1, APOB, ARHGEF16, POU5F1B, KEL, CCDC141, GIPC3, FAM20C, SHB, TAGLN2, MUC4, SULT1A1, ZFP42, ZBTB46, FN1, LRAT, CLDN6, PFKP, ZSCAN10, STAP2, FOXQ1, MPP1, FURIN, HLA-DRB4,
ZNF185, TK1, SELENOW, IQSEC2, CLDN3, NPPB, ITPR3, CRB3, GATM, VIL1, TPST2, BST2, TBX3, NANOG, MMP14, SLC7A5, ITLN1, CFAP95, LBH, SIGIRR, PCDH7, SLC2A14, PFN1, QPCT, CYB561,
HSPA12B, GPC4, CEBPB, TNK1, LHFPL4, NMRK2, SCGB3A2, MATN3, CYP2S1, KCNK12, FBLN2, ITM2C, RASGEF1A, H4C15, GUCA1ANB-GUCA1A, PCSK9, ESRP2, PATJ, FGF19, NPR1, DLC1, RARRES2, NODAL, PACSIN1, SPINT2,
ARL4D, PRSS16, UNC5A, MNX1, HTATIP2, OLFML2A, FHIP1A, MYH14, FHDC1, SEPHS1, EPS8L2, AGPAT2, DIO3, RET, TNFRSF8, LRRN2, SPINT1, RASL12, AK4, TLE6, FGD5, OVOL1, PLAAT5, TOR4A, EPHX3,
GPR176, ARHGAP40, IFNLR1, ITLN2, LZTS1, ETS2, PNPLA5, ANKRD24, TMPRSS2, CDH3, HSPB8, TJP3, SERPINB9, TRIML2, SULT1A2, GRID2, SHISA2, CDA, FEZF1, MUC3A, CHGA, FAM174B, ADAMTS8, JDP2, PRDM1,
EDIL3, PYCARD, THY1, MYLIP, H4C14, FUT2BP, MUC3B, GPR160, DPPA4, CTSV, PLAAT3, CDCP1, CNMD, MARVELD2, MOCOS, CYP26A1, LCK, COL16A1, DSG2, H4C9, HMOX1, DNMT3B, KCND2, USHBP1, CXXC5,
MLPH, SAMD11, DEF6, CER1, KCNG3, HPN, TRIP10, DUSP5, MT2A, SLCO2A1, SACK1F, TFCP2L1, PCK2, PDZK1P1, OGDHL, ACP5, TNNT1, TMEM200B, GNA14, GPX3, CRACR2B, PKP3, KCNG1, IFITM3, EVX1,
OTX2, KRT8, SACK1G, KDR, EPPK1, GATA6, CGN, ALDH1A3, POLR3G, VSNL1, LEFTY2, EGLN3, TNFRSF12A, DSC2, DUSP4, RGS5, GABRB3, TTC39A, FRAT2, GPRC5C, LARGE2, IFITM1, RHOF, FAM20A, COL9A3,
CGNL1, LGALS1, KLKB1, TCIRG1, MAP7, PDE6G, SLC52A3, P3H2, B3GNT9, ICAM1, SHC1, BCL11A, IL17RD, DACT2, ACAP1, TERF1, RASAL1, ITGB5, KIFC3, VAMP8, HP, CDH1, IFITM2, CARD11, ETS1,
FBXO2, NANOGP8, TRIM56, BRINP1, DHRS3, KRTCAP3, SYT12, RAP1GAP2, UPP1, VRTN, SIX3, RCAN3, SLC49A3, CAPN13, SSTR1, VAT1L, SPRY4, SSH3, COL6A3, HNF4A, MT1X, ACTA1, ACKR3, BOK, CYP11A1,
BSPRY, N4BP3, SULT1A4, TMEM92, PSD4, ENG, CDC42EP1, PRSS3P2, BMPER, ETV4, IER3, RAPGEF3, ERBB3, KIAA0040, SPRY1, NQO1, GSTO1, HAPLN3, SLFN11, PHC1, GRHL2, BICDL1, EPHA8, MMP24, KIF26A,
PARP14, HPR, FLT1, TRAF3IP2, PPIC, CPZ, EXOC3L1, GRIN2D, TAGLN, ATP12A, FES, RASGRP2, ENTREP1, TNIK, NLRP7, HLA-DRB3, SYNE4, HLA-DRB1, PHACTR2, TBC1D8, SOX17, SYT7, PPL, BAMBI, PPP1R16B,
ARHGAP27, SCNN1A, CPT1A, CBLC, BICDL2, SELENOV, IRS4, ARHGAP4, A4GALT, RAB20, CARMIL2, H4C8, LHX5, TGFB1, SLC2A3, CLDN7, SMPDL3B, TINAGL1, RGL3, BACE2, TMEM132D, PGPEP1, AK4P3, MYBPC2, SYT6,
SLC38A5, PTPN6, GOLT1A, H4C11, CSPG4, MYL7, KCNK6, GDPD2, TMC6, ADRA2B, CLMP, PHLDA1

Study: PMC7668206
